GO term: multimerin complex
Species: Gallus gallus
Database: Gene Ontology annotations
Description: Glycoprotein complex of the C1q/TNF superfamily involved in cell adhesion. A homotrimer that will combine to form supramolecular Multimerin structures.
Identifier: GO:1990972
Parent terms: is a protein complex involved in cell-matrix adhesion; is a extracellular protein-containing complex; part of elastic fiber
Aspect: cellular component
Evidence codes: IEA electronic annotation

Genes annotated directly (1):
- MMRN1 (multimerin 1): part of, IEA
